Organism: Xenopus laevis
Source: Gene Ontology annotations
Aspect: molecular function
Evidence codes: IEA electronic annotation

Genes annotated directly (2):
- hsd3b7.L (hydroxy-delta-5-steroid dehydrogenase, 3 beta- and steroid delta-isomerase 7 L homeolog): enables, IEA
- hsd3b7.S (hydroxy-delta-5-steroid dehydrogenase, 3 beta- and steroid delta-isomerase 7 S homeolog): enables, IEA

GO term: cholest-5-ene-3-beta,7-alpha-diol 3-beta-dehydrogenase activity
Catalysis of the reaction: NAD+ + 7-alpha-hydroxycholesterol = NADH + H+ + 7-alpha-hydroxycholest-4-en-3-one.
Identifier: GO:0047016
Parent terms: is a oxidoreductase activity, acting on the CH-OH group of donors, NAD or NADP as acceptor
